# gl (glass)

Organism: Drosophila melanogaster
Source: TFLink, small- and large-scale evidence

Targets (11):
- cmb (combover)
- CG6330 (uncharacterized protein)
- GstT4 (Glutathione S transferase T4)
- gl (glass)
- ci (cubitus interruptus)
- sgg (shaggy)
- orion (orion)
- CG9737 (uncharacterized protein)
- spz3 (spatzle 3)
- lz (lozenge)
- ninaE (neither inactivation nor afterpotential E)
